# Prolonged bleeding time

Organism: Homo sapiens
Source: Enrichr library DisGeNET
Set type: genes associated with a disease
Resource: https://www.disgenet.org

Genes (33):
VWF, TEK, GP6, WIPF1, WAS, SLC35A1, JAK2, ADAMTS2, NBEAL2, CALR, TBXAS1, GATA1, GP1BA, GATA2, CD36, NF1, GFI1B, MAP2K2, MYH9, F2, TP53, MPL, F5, HPS1, ITGA2B,
RASGRP2, ITGB3, TET2, RIN2, RUNX1, GP9, SH2B3, GP1BB
